# autosomal dominant adult-onset proximal spinal muscular atrophy

Organism: Rattus norvegicus
Source: Rat Genome Database disease ontology annotations
Evidence codes: ISO sequence orthology

A spinal muscular atrophy characterized by adult-onset of slowly progressive, proximal muscular weakness with fasciculations and absent/hypoactive deep tendon reflexes, without bulbar or pyramidal involvement that has material basis in heterozygous mutation in VAPB on 20q13.

Genes annotated directly (1):
- Vapb (VAMP associated protein B and C): ISO from CTD; ISO from OMIM; ISO from ClinVar PMID:16199547

Identifier: DOID:0111194
Synonyms: autosomal dominant adult-onset proximal SMA; autosomal dominant late-onset spinal muscular atrophy, Finkel type; Finkel disease; Finkel Late-Adult Type SMA; SMAFK; SPINAL MUSCULAR ATROPHY, LATE-ONSET, FINKEL TYPE
Parent terms: is a spinal muscular atrophy
